# glycine transmembrane transporter activity

Organism: Macaca mulatta
Source: Gene Ontology annotations
Aspect: molecular function
Evidence codes: IBA biological aspect of ancestor; IEA electronic annotation

Enables the transfer of glycine from one side of a membrane to the other. Glycine is aminoethanoic acid.

Genes annotated directly (8):
- SLC25A38 (solute carrier family 25 member 38): enables, IEA; IBA
- SLC32A1 (solute carrier family 32 member 1): enables, IBA; IEA
- SLC36A1 (solute carrier family 36 member 1): enables, IBA; IEA
- SLC36A2 (solute carrier family 36 member 2): enables, IBA; IEA
- SLC36A3 (solute carrier family 36 member 3): enables, IBA
- SLC38A5 (solute carrier family 38 member 5): enables, IEA; IBA
- SLC6A9 (solute carrier family 6 member 9): enables, IEA
- SLC7A8 (solute carrier family 7 member 8): enables, IEA

Further genes annotated to more specific terms (1):
- SLC6A5 (solute carrier family 6 member 5)

Identifier: GO:0015187
Parent terms: is a neutral L-amino acid transmembrane transporter activity; is a carboxylic acid transmembrane transporter activity
Child terms with annotated genes: glycine:sodium symporter activity (2); glycine:proton antiporter activity (1)
